Organism: Saccharomyces cerevisiae S288C
Source: Alliance of Genome Resources disease annotations
Evidence codes: IEA electronic annotation

Associated genes (10):
- CDC5 (polo kinase CDC5): marker via orthology, IEA based on PLK1 (Hsa)
- CTK1 (cyclin-dependent serine/threonine protein kinase CTK1): implicated via orthology, IEA based on CDK13 (Hsa)
- CTS2 (putative chitinase): marker via orthology, IEA based on CHI3L1 (Hsa)
- HEM3 (hydroxymethylbilane synthase): marker via orthology, IEA based on HMBS (Hsa)
- HOS2 (histone deacetylase HOS2): marker via orthology, IEA based on HDAC3 (Hsa)
- PKC1 (protein kinase C): implicated via orthology, IEA based on PRKCA (Hsa)
- RPD3 (histone deacetylase RPD3): marker via orthology, IEA based on HDAC2 (Hsa)
- SCH9 (serine/threonine protein kinase SCH9): implicated via orthology, IEA based on AKT2 (Hsa)
- SES1 (serine--tRNA ligase SES1): marker via orthology, IEA based on SARS1 (Hsa)
- YNK1 (nucleoside diphosphate kinase): marker via orthology, IEA based on NME1 (Hsa)

Further genes annotated to more specific terms (24):
CHD1, CLB1, CLB2, CLB3, CLB4, CLB5, CLB6, FUS3, GCY1, GRE3, IPL1, IZH1, IZH2, IZH3, KSS1, LSB1, NUF2, PBS2, PHB1, PIN3, STE7, TEL1, YJR096W, YPR1

Disease: prostate carcinoma
A prostate cancer that has material basis in abnormally proliferating cells derives from epithelial cells.
Identifier: DOID:10286
Synonyms: carcinoma of prostate
Parent terms: is a prostate cancer; is a carcinoma
Child terms with annotated genes: castration-resistant prostate carcinoma (6); prostate adenocarcinoma (17); prostate carcinoma in situ (5)
